DEFA5 (Homo sapiens): relations recorded in curated interaction databases

DEFA5 interacts with ACE2 (BioGRID) [PMID 888800000008]; ARHGAP19 (IntAct/BioGRID) [PMID 28514442, 33961781]; ATP6V1D (IntAct/BioGRID) [PMID 28514442]; BCAR3 (IntAct/BioGRID) [PMID 28514442, 33961781]; BMI1 (IntAct/BioGRID) [PMID 28514442, 33503272, 33961781]; C1QL1 (IntAct/BioGRID) [PMID 28514442, 33961781]; C1QL4 (IntAct/BioGRID) [PMID 28514442, 33961781]; CD109 (IntAct/BioGRID) [PMID 28514442]; CEP170B (IntAct/BioGRID) [PMID 28514442, 33961781]; CILP2 (IntAct/BioGRID) [PMID 28514442, 33961781]; CLSTN1 (IntAct/BioGRID) [PMID 28514442, 33961781]; DNAAF2 (IntAct/BioGRID) [PMID 28514442, 33961781]; DTX1 (IntAct/BioGRID) [PMID 21988832]; EMILIN2 (IntAct/BioGRID) [PMID 28514442, 33961781]; EPHA6 (IntAct/BioGRID) [PMID 28514442, 33961781]; FKBP14 (IntAct/BioGRID) [PMID 28514442, 33961781]; FKBP7 (IntAct/BioGRID) [PMID 28514442, 33961781]; FRAS1 (IntAct/BioGRID) [PMID 28514442, 33961781]; FREM2 (IntAct/BioGRID) [PMID 28514442, 33961781]; GALNT7 (IntAct/BioGRID) [PMID 28514442]; GAST (BioGRID) [PMID 33961781]; GLCE (IntAct/BioGRID) [PMID 28514442, 33961781]; GSK3A (BioGRID) [PMID 33961781]; GSK3B (IntAct/BioGRID) [PMID 28514442, 33961781]; HS6ST1 (IntAct/BioGRID) [PMID 28514442, 33961781].
DEFA5 interacts with HSPA14 (IntAct/BioGRID) [PMID 28514442, 33961781]; HTRA1 (IntAct/BioGRID) [PMID 28514442, 33961781]; HTRA3 (BioGRID) [PMID 33961781]; IP6K1 (IntAct/BioGRID) [PMID 28514442, 33961781]; KLHDC10 (IntAct/BioGRID) [PMID 28514442, 33961781]; LOXL2 (IntAct/BioGRID) [PMID 28514442, 33961781]; LTBP1 (IntAct/BioGRID) [PMID 28514442, 33961781]; MCMBP (IntAct/BioGRID) [PMID 28514442, 33961781]; MEOX2 (BioGRID) [PMID 32296183]; METRN (IntAct/BioGRID) [PMID 28514442]; METRNL (IntAct/BioGRID) [PMID 28514442, 33961781]; MICA (IntAct/BioGRID) [PMID 28514442, 33961781]; NID1 (IntAct/BioGRID) [PMID 28514442]; NRP2 (IntAct/BioGRID) [PMID 28514442, 33961781]; NUDT19 (IntAct/BioGRID) [PMID 28514442, 33961781]; PC (IntAct/BioGRID) [PMID 28514442, 33961781]; PCDHB16 (IntAct/BioGRID) [PMID 28514442, 33961781]; PDF (IntAct/BioGRID) [PMID 28514442, 33961781]; PIK3CA (IntAct/BioGRID) [PMID 28514442, 33961781]; PIK3R1 (IntAct/BioGRID) [PMID 28514442, 33961781]; PLXNA1 (IntAct/BioGRID) [PMID 28514442, 33961781]; PLXNA2 (IntAct/BioGRID) [PMID 28514442, 33961781]; PLXNB2 (IntAct/BioGRID) [PMID 28514442, 33961781]; PRADC1 (IntAct/BioGRID) [PMID 28514442]; PRSS1 (HPRD) [PMID 12021776].
DEFA5 interacts with PTPRK (IntAct/BioGRID) [PMID 28514442, 33961781]; QSOX1 (IntAct/BioGRID) [PMID 28514442, 33961781]; RDH13 (IntAct/BioGRID) [PMID 28514442, 33961781]; RPL24 (IntAct/BioGRID) [PMID 28514442, 33961781]; RPS3 (IntAct/BioGRID) [PMID 28514442, 33961781]; SHLD2 (IntAct/BioGRID) [PMID 28514442, 33961781]; SULF2 (IntAct/BioGRID) [PMID 28514442, 33961781]; SUSD5 (IntAct/BioGRID) [PMID 28514442, 33961781]; TGFBR3 (IntAct/BioGRID) [PMID 28514442, 33961781]; TIMP3 (BioGRID) [PMID 33961781]; TMEM132A (IntAct/BioGRID) [PMID 28514442, 33961781]; TMTC3 (IntAct/BioGRID) [PMID 28514442, 33961781]; TUFM (IntAct/BioGRID) [PMID 28514442, 33961781]; UPF3B (IntAct/BioGRID) [PMID 28514442]; VIRMA (IntAct/BioGRID) [PMID 28514442, 33961781]; WAPL (IntAct/BioGRID) [PMID 28514442, 33961781]; XAGE3 (IntAct/BioGRID) [PMID 28514442, 33961781]; ZBTB33 (IntAct/BioGRID) [PMID 28514442, 33961781]; ZNF277 (IntAct/BioGRID) [PMID 28514442, 33961781].